GLI1 (GLI family zinc finger 1)
Homo sapiens, RegNetwork

Targets (77):
AKT1, MUC5AC, PDGFRA, S100A9, BMP5, JUN, PRKACA, WNT2B, WNT9B, CSNK1E, CSNK1G3, BMP8A, FAS, MTSS1, CSNK1A1, WNT4, BMP6, H2AX, WNT6, CSNK1D, BCL2, GLI1, SUFU, WNT7B, NKX2-8,
BMP8B, WNT8B, BNC1, WNT11, HHIP, WNT16, STK36, PTCH1, WNT8A, WNT5A, FOXA2, SOCS1, WNT9A, WNT10A, PRKACB, ZIC1, BHLHE41, S100A7, CSNK1G2, SOX9, CDK2, TH, PVR, WNT10B, SMAD4,
SFRP1, EGR2, CCN1, FBXW11, CSNK1A1L, PTCH2, DYRK1A, BMP2, IL1R2, BTRC, GLI2, ZIC2, PRKX, WNT5B, WNT3, BMP7, GLI3, TNFRSF10B, GSK3B, PRKACG, CSNK1G1, WNT1, ASIC2, BMP4, WNT3A,
WNT7A, WNT2
